# Conventional dendritic cell(cDC), Skin

Organism: Mus musculus
Source: CellMarker 2.0
Tissue: Skin
Condition: normal

Marker genes (2):
- Id2 (inhibitor of DNA binding 2): experiment (PMID 33431694)
- Zbtb46 (zinc finger and BTB domain containing 46): experiment (PMID 33431694)

Cell Ontology: CL:0000990
Papers: Altered ratio of dendritic cell subsets in skin-draining lymph nodes promotes Th2-driven contact hypersensitivity. Proceedings of the National Academy of Sciences of the United States of America 2021 (PMID 33431694)
